GO term: response to estradiol
Species: Canis lupus familiaris
Database: Gene Ontology annotations
Description: Any process that results in a change in state or activity of a cell or an organism (in terms of movement, secretion, enzyme production, gene expression, etc.) as a result of stimulus by estradiol, a C18 steroid hormone hydroxylated at C3 and C17 that acts as a potent estrogen.
Identifier: GO:0032355
Synonyms: response to E2 stimulus; response to estradiol stimulus
Parent terms: is a response to lipid; is a response to oxygen-containing compound
Child terms with annotated genes: cellular response to estradiol stimulus (15)
Aspect: biological process
Evidence codes: IBA biological aspect of ancestor; IEA electronic annotation; ISS sequence or structural similarity

Genes annotated directly (7):
- CSN1S1 (casein alpha s1): involved in, IBA; IEA
- CTNNB1 (catenin beta 1): involved in, IEA; ISS
- CYP19A1 (cytochrome P450 family 19 subfamily A member 1): involved in, IBA; IEA
- ESR1 (estrogen receptor 1): involved in, IEA
- FOXA1 (forkhead box A1): involved in, IEA
- STAT3 (signal transducer and activator of transcription 3): involved in, IEA
- TGFB1 (transforming growth factor beta 1): involved in, IEA; ISS

Further genes annotated to more specific terms (14):
- CCDC62 (coiled-coil domain containing 62)
- CRHBP (corticotropin releasing hormone binding protein)
- EGFR (epidermal growth factor receptor)
- ESR2 (estrogen receptor 2)
- GPER1 (G protein-coupled estrogen receptor 1)
- MIMS2 (mitochondrial inner membrane scaffold 2)
- MYOD1 (myogenic differentiation 1)
- MYOG (myogenin)
- POU4F1 (POU class 4 homeobox 1)
- RUVBL2 (RuvB like AAA ATPase 2)
- SFRP1 (secreted frizzled related protein 1)
- SSTR1 (somatostatin receptor 1)
- SSTR2 (somatostatin receptor 2)
- ZNF703 (zinc finger protein 703)
